Organism: Xenopus tropicalis
Source: Gene Ontology annotations
Aspect: biological process
Evidence codes: IBA biological aspect of ancestor

Genes annotated directly (1):
- cldn19 (claudin 19): involved in, IBA

Further genes annotated to more specific terms (10):
slc39a9, cldn1, marveld2, ocel1.2, grhl2, cldn3, tbcd, ocel1, pof1b, ocln

GO term: apical junction assembly
The formation of an apical junction, a functional unit located near the cell apex at the points of contact between epithelial cells composed of the tight junction, the zonula adherens junction and the desmosomes, by the aggregation, arrangement and bonding together of its constituents.
Identifier: GO:0043297
Synonyms: apical junction complex assembly
Parent terms: is a cell-cell junction assembly
Child terms with annotated genes: bicellular tight junction assembly (10)
